# Myeloid Progenitor (Mop) (id:432)

Organism: Homo sapiens
Source: Enrichr library HuBMAP ASCT plus B augmented w RNAseq Coexpression
Set type: marker genes of a cell type
Resource: https://hubmapconsortium.github.io/ccf-asct-reporter/

Genes (103):
- ADGRE3 (adhesion G protein-coupled receptor E3)
- AIF1 (allograft inflammatory factor 1)
- ALOX5 (arachidonate 5-lipoxygenase)
- APOBR (apolipoprotein B receptor)
- AQP9 (aquaporin 9)
- C19orf38 (chromosome 19 open reading frame 38)
- C5AR1 (complement C5a receptor 1)
- CCR1 (C-C motif chemokine receptor 1)
- CCR5 (C-C motif chemokine receptor 5)
- CD14 (CD14 molecule)
- CD300A (CD300a molecule)
- CD300C (CD300c molecule)
- CD300LB (CD300 molecule like family member b)
- CD300LF (CD300 molecule like family member f)
- CD68 (CD68 molecule)
- CD86 (CD86 molecule)
- CEACAM3 (CEA cell adhesion molecule 3)
- CEACAM4 (CEA cell adhesion molecule 4)
- CEBPB (CCAAT enhancer binding protein beta)
- CIMAP1B (ciliary microtubule associated protein 1B)
- CLEC10A (C-type lectin domain containing 10A)
- CLEC12A (C-type lectin domain family 12 member A)
- CLEC7A (C-type lectin domain containing 7A)
- CSF1R (colony stimulating factor 1 receptor)
- CSF2RB (colony stimulating factor 2 receptor subunit beta)
- CSF3R (colony stimulating factor 3 receptor)
- CTSS (cathepsin S)
- CYBB (cytochrome b-245 beta chain)
- CYTH4 (cytohesin 4)
- FCER1G (Fc epsilon receptor Ig)
- FCGR1A (Fc gamma receptor Ia)
- FCGR2A (Fc gamma receptor IIa)
- FCGR2B (Fc gamma receptor IIb)
- FCGR2C (Fc gamma receptor IIc (gene/pseudogene))
- FCGR3A (Fc gamma receptor IIIa)
- FCN1 (ficolin 1)
- FGD2 (FYVE, RhoGEF and PH domain containing 2)
- FGL2 (fibrinogen like 2)
- FGR (FGR proto-oncogene, Src family tyrosine kinase)
- FOLR2 (folate receptor beta)
- FPR1 (formyl peptide receptor 1)
- FPR2 (formyl peptide receptor 2)
- HCAR3 (hydroxycarboxylic acid receptor 3)
- HCK (HCK proto-oncogene, Src family tyrosine kinase)
- HK3 (hexokinase 3)
- HLA-E (major histocompatibility complex, class I, E)
- HSPA7 (heat shock protein family A (Hsp70) member 7 (pseudogene))
- IFI30 (IFI30 lysosomal thiol reductase)
- IL1RN (interleukin 1 receptor antagonist)
- IRF8 (interferon regulatory factor 8)
- ITGAM (integrin subunit alpha M)
- ITGAX (integrin subunit alpha X)
- ITGB2 (integrin subunit beta 2)
- JAML (junction adhesion molecule like)
- KLF4 (KLF transcription factor 4)
- LGALS9 (galectin 9)
- LILRA1 (leukocyte immunoglobulin like receptor A1)
- LILRA3 (leukocyte immunoglobulin like receptor A3)
- LILRB1 (leukocyte immunoglobulin like receptor B1)
- LILRB2 (leukocyte immunoglobulin like receptor B2)
- LILRB3 (leukocyte immunoglobulin like receptor B3)
- LRRC25 (leucine rich repeat containing 25)
- LSP1 (lymphocyte specific protein 1)
- LY86 (lymphocyte antigen 86)
- LYZ (lysozyme)
- MARCO (macrophage receptor with collagenous structure)
- MNDA (myeloid cell nuclear differentiation antigen)
- MPEG1 (macrophage expressed 1)
- MS4A14 (membrane spanning 4-domains A14)
- MS4A4A (membrane spanning 4-domains A4A)
- MS4A6A (membrane spanning 4-domains A6A)
- MS4A7 (membrane spanning 4-domains A7)
- MYO1F (myosin IF)
- NCF1 (neutrophil cytosolic factor 1)
- NCF1B (neutrophil cytosolic factor 1B (pseudogene))
- NCF1C (neutrophil cytosolic factor 1C (pseudogene))
- NCF2 (neutrophil cytosolic factor 2)
- NCF4 (neutrophil cytosolic factor 4)
- NFAM1 (NFAT activating protein with ITAM motif 1)
- NOD2 (nucleotide binding oligomerization domain containing 2)
- OSCAR (osteoclast associated Ig-like receptor)
- P2RY13 (purinergic receptor P2Y13)
- PILRA (paired immunoglobin like type 2 receptor alpha)
- PLEK (pleckstrin)
- PTAFR (platelet activating factor receptor)
- RNASE6 (ribonuclease A family member 6)
- S100A12 (S100 calcium binding protein A12)
- S100A8 (S100 calcium binding protein A8)
- S100A9 (S100 calcium binding protein A9)
- SIGLEC1 (sialic acid binding Ig like lectin 1)
- SIGLEC14 (sialic acid binding Ig like lectin 14)
- SIGLEC5 (sialic acid binding Ig like lectin 5)
- SIGLEC7 (sialic acid binding Ig like lectin 7)
- SIGLEC9 (sialic acid binding Ig like lectin 9)
- SIRPB2 (signal regulatory protein beta 2)
- SPI1 (Spi-1 proto-oncogene)
- TLR2 (toll like receptor 2)
- TLR8 (toll like receptor 8)
- TREM1 (triggering receptor expressed on myeloid cells 1)
- TYMP (thymidine phosphorylase)
- TYROBP (transmembrane immune signaling adaptor TYROBP)
- WDFY4 (WDFY family member 4)
- ZFP36 (ZFP36 zinc finger CCCH-type)
